Regulator: mmu-miR-130b-5p
Species: Mus musculus
Database: RegNetwork

Targets (14):
Stk36, Npr1, Sh3rf1, Neurod2, Lats2, Ddx6, Atp8a2, Ctdnep1, Cpeb2, Igfbp2, Gnb2, Gcg, Itsn1, Rlf
